multiple acyl-CoA dehydrogenase deficiency
Homo sapiens, Rat Genome Database disease ontology annotations

An inherited metabolic disorder characterized by the body's inability to break down proteins and fats to produce energy. It is a disorder of fatty acid, amino acid, and choline metabolism and has an autosomal recessive inheritance pattern. It has material basis in mutations in the ETFA, ETFB and ETFDH genes. It presents three clinical phenotypes: a neonatal-onset form with congenital anomalies (type I), a neonatal-onset form without congenital anomalies (type II), and a late-onset form (type III). The neonatal-onset forms are usually fatal.

Identifier: DOID:0060358
Synonyms: Electron Transfer Flavoprotein Deficiency; electron transfer flavoprotein ubiquinone oxidoreductase deficiency; ETHYLMALONIC-ADIPICACIDURIA; Ethylmalonic Adipic Aciduria; Ethylmalonic-Adipic Acidurias; MADD
Parent terms: is a mitochondrial metabolism disease; is a amino acid metabolic disorder
Child terms with annotated genes: Glutaric Aciduria 2 (1)
Evidence codes: EXP inferred from experiment; IAGP association of genotype and phenotype

Genes annotated directly (7):
- CFTR (CF transmembrane conductance regulator): IAGP from ClinVar PMID:10923036
- ETFA (electron transfer flavoprotein subunit alpha): EXP from CTD; IAGP from ClinVar; IAGP from OMIM; 8 more
- ETFB (electron transfer flavoprotein subunit beta): EXP from CTD; IAGP from ClinVar; IAGP from OMIM; 10 more
- ETFDH (electron transfer flavoprotein dehydrogenase): EXP from CTD; IAGP from ClinVar; IAGP from OMIM; 36 more
- FLAD1 (flavin adenine dinucleotide synthetase 1): IAGP from ClinVar PMID:27259049
- MADD (MAP kinase activating death domain): IAGP from ClinVar PMID:25741868
- MSH6 (mutS homolog 6): IAGP from ClinVar PMID:21437237
